Organism: Homo sapiens
Source: ChEA3 tissue library, breast
Content: genes co-expressed with the factor in samples of this tissue

Co-expressed genes (300):
ZIC4, COL11A1, NID2, SLC4A4, EPHA7, DKK2, PFDN4, TLK2, TPTE, HEATR6, TUBD1, BCAS3, HENMT1, VAPB, APPBP2, TBX2, RPS6KB1, PSMD6, HCN2, TRIM37, NRCAM, PPM1D, GID8, DCLRE1B, PRMT6,
USP32, RP11-146B14.1, DSCAM, HIPK1, BCAS2, NCOA3, SIKE1, THOC7, DDX43, PDE1A, CUX1, AP4B1, NRAS, MBD4, SLC7A2, MSL3B, AKR1E2, VPS72, SPTSSB, FAM86JP, CHD6, RAD51C, ZNF572, RMND5B, MED13,
SKA2, SYTL2, SULF2, PWWP3B, CLDN9, CEP15, ALDH5A1, USP51, BRIP1, NELFCD, CSDE1, CFH, RP11-382A20.3, ZNRF1, INTS2, LYPD1, ASCL2, SF3B3, RGS4, TDRKH, ATP9A, RBM8A, SETDB1, EPS8, RAE1,
ANKIB1, PPM1E, ATXN7, WNT16, TTF2, TRPM7, MTMR4, DCAF7, SUMO3, HSPD1P11, ABI3BP, BOLA1, WWOX, RPRM, RHOBTB3, PEDS1, RBAK, FTSJ3, UPK2, ZNF217, RAB22A, TCHH, SIX4, NAPEPLD, TSPYL5,
PRR11, AIF1L, TICRR, FLVCR2, CENPBD1P, SIX2, NMD3, TAF11, ATMIN, B3GALNT1, NECAB1, HMGN1, TYW2, ENPP2, STRBP, CCZ1B, ZNF687, PHACTR2, FAM217B, COCH, FAM106DP, FBP1, SIN3A, RP11-43F13.1, CDT1,
CACNG4, TATDN1, PRRT3, JARID2, GTF2I, KDM5B, MRPS21, H2BC20P, DIP2C, DNMT3B, ODF2, PSPC1, IL17D, TRIQK, DTNA, BPTF, SYT10, BASP1, GNA14, NUCKS1, CABLES2, TMLHE, EPCAM, KRT18, MAP10,
SKIC8, PLCB1, ZSWIM5, ATAD2B, EPB41L5, GABPB1, VHL, PARD6B, NSD1, ZFP90, HMGCLL1, SMARCD2, OSR2, ZIC2, IREB2, DDX6, EEF1A2, EEIG2, LRRC37A16P, DMXL2, RNF223, ADAMTS19, TOP2B, STX16, PKP4,
BMP7, UBFD1, PCCB, PRPF3, RINT1, ITGBL1, GPHRB, DBNDD1, SYTL5, AP4E1, NR2F2, FANCC, PFN2, ARNT, DHX40, ISOC1, TUBA5P, TANC2, N4BP3, ENOX2, ZNF287, FAM185A, FANCA, RPRD2, ZNF75D,
FNDC10, SPICE1, ZMYND11, DPY19L4, SETD5, CCDC83, ENSA, UBE4A, ZFP1, XIAP, MEST, ZYG11A, SIPA1L1, CASTOR3P, FAM120AOS, NOL11, H3-3B, TET1, STARD7, TDH, ADRA2C, CCDC170, TRRAP, THUMPD3, MAZ,
NSMCE2, GLUD2, KRT80, TMEM18, ANGEL1, LRRC58, KIF22, SUPT4H1, LPCAT1, MMP16, LSM14B, HELZ, DYNLL2, RABIF, LDOC1, C21orf58, ATP5F1E, TMED8, NINL, TAF4, BAZ1B, POGZ, RTL8B, TET3, PRELID3B,
PCDHA11, CBS, ADNP, HHIP, SEC22B, LMBR1, POLR3C, SH3BP5, KLHL36, PCDHA13, CLTC, CBFA2T3, POLQ, RPL30, MRPL9, RPS26P49, HMGB3P22, DNAJC2, DBF4, GNAS, CSTF1, RPE, NPEPL1, SOX2, RPS21,
PIAS3, SAP130, GUCY1B2, ZNF252P, GFRA1, COXFA4L2, SGO1, RBM12B, TMEM183A, CALCR, TCFL5, SPPL2A, PPP1R3D, UGDH, JRK, CERS2, RPS15A, AP1G1, PCNT, BEND3P1, MRPS25, BTBD7, SLC25A24, RTF2, METRNL

Transcription factor: ZIC1 (Zic family zinc finger 1)
